Gene set: PMC6208843-12035 2018 1032 MOESM5 ESM.xlsx-UP DOWN targets-Unnamed 7
Species: Homo sapiens
Database: Enrichr library Rummagene signatures
Study: PMC6208843
Set type: gene sets mined from supplementary tables of open-access papers
Resource: https://rummagene.com/

Labelled up (371):
AAK1 ABCA5 ABCD2 ABCG4 ADAM22 ADD2 ADGRL3 ADRA1B AFF2 AKAP11 AKAP5 AKT3 AMZ1 ANO3 AP3B2 ARF3 ARHGEF9 ARMCX5-GPRASP2 ARRB1 ASTN1 ATAD1 ATL1 ATP1A3 ATP2B2 ATP5MC3
ATP5PB ATP8A2 ATRNL1 B3GNT4 B4GALT6 BCL2L2 BEAN1 BMPER BRI3BP BRSK2 BSN BTBD9 CACNA1A CACNA1E CACNG2 CACNG3 CACNG8 CAMK2B CAMK4 CAMKK2 CATSPER2 CDH18 CDIPT CHD5 CHML
CHSY3 CLK4 CLVS2 CNIH3 CNTN5 CNTNAP2 CNTNAP5 COPS8 COX5A COX6C COX7A2L COX7C CRACD CRY2 CSRNP3 CTNNBIP1 CUX2 CX3CL1 CYCS CYRIA DBNL DCP2 DCTN3 DCX DDN
DGCR2 DGCR6 DGCR6L DGKB DGKG DGKH DGKI DLEU7 DLG2 DNAJC5 DOCK3 DOK6 DPP6 DRP2 DYNC1I1 EEIG2 EHD3 EID1 EIF4E3 EIF4ENIF1 ELAVL4 ELFN1 ENC1 EPB41L1 EPB41L4B
EPHA3 EPHA4 EPHA5 ERC2 ETV1 EXOC6 EXTL3 FAM131B FAM162B FAM168A FAM234B FAM3C FAR2 FBLN7 FBXO21 FBXW7 FGF12 FGF14 FGF9 FLRT2 FLYWCH2 FOXP2 FRAS1 GABBR2 GABRA4
GABRB3 GAL3ST3 GDAP1 GJC1 GLRA3 GLRX2 GNG4 GPD1L GPR12 GPR176 GPR63 GPRASP1 GPRASP2 GRAMD1B GRB2 GRIN2A GRIN2B GRIPAP1 GRK3 GRK4 GTF2A1 GUCY1A2 HECW2 HINT1 HLF
HPCAL4 HRK HYCC2 ICA1L IDS IGDCC3 IGSF3 INPP4B IQCJ KCNA4 KCNAB1 KCNC1 KCND3 KCNH1 KCNH5 KCNK2 KCNK3 KCNQ3 KCTD16 KHDRBS2 KIAA0319 KIAA0513 KLHDC10 LETMD1 LIMK1
LIN7A LINGO2 LMBRD2 LONRF2 LRP8 LRRC20 LRRC28 LRRC4 LRRFIP1 LRTM2 MAN1A2 MANEAL MAP1B MAP2 MAP3K9 MAPK8 MAPK8IP3 MCAT MCM4 MDH2 MED16 MED29 MEST MICAL2 MMP17
MMP24 MPP2 MPPED2 MRFAP1 MRFAP1L1 MRPL2 MRPS27 MRTO4 MYO1B MYO9A MYT1L NAALAD2 NAP1L2 NAPA NAPB NCALD NCEH1 NCKIPSD NCS1 NDFIP2 NEGR1 NEXMIF NHSL2 NIPAL2 NLGN4X
NLGN4Y NLK NOL4 NOS1 NRIP3 NRXN1 NUDCD3 OSBPL10 OXR1 PAK3 PANK1 PCDH19 PCNX2 PDE10A PDE4D PDK2 PDPK1 PDPK2P PDZD2 PEX26 PIP4K2B PLCL2 PLPPR4 PLXNA4 PLXNC1
POU6F2 PPARGC1B PPP2R2B PRKAA2 PRKCB PRKCG PSD3 PSIP1 PTPN4 PTPRR PTPRT QSOX1 RAB11A RAB15 RAB27B RAB3B RAB3C RABGAP1L RAP2A RAPGEF4 RAPGEFL1 RBFOX1 REEP1 REPS2 RGS6
RIC3 RIMKLA RNF11 RNF150 RNF8 RNFT2 ROBO2 RPL7L1 RPS6KA6 RTN2 RUNX1T1 RYR2 SAMD12 SCAMP5 SCG3 SCN2B SCN3A SCRT1 SERINC1 SEZ6L SGIP1 SGSM1 SHC3 SHISAL1 SLC1A1
SLC25A11 SLC25A23 SLC30A10 SLC30A9 SLC4A10 SLC60A1 SLC6A1 SLC6A7 SLC7A14 SLC8A1 SLITRK1 SLITRK4 SNAP91 SNX12 SOBP SRRM4 ST6GAL2 STAU2 STK25 STMN3 STOML1 STOX2 STUM STXBP5 SUB1
SUSD1 SUSD5 SV2B SVOP SYT14 SYT16 SYT7 SYTL2 TAB3 TAFA1 TAFA2 TBC1D24 TK2 TMED8 TMEM179 TMEM181 TMX3 TOMM70 TPD52 TRAPPC6B TRIM45 TRIM66 TRNP1 TRPC1 TSPYL5
TTC33 TTC39C UBE2N UBE2NL UCHL3 UNC13A UNC5D UNC80 VEZT VPS41 WDR31 WDR37 XKR4 YWHAH ZC3H12B ZC4H2 ZDHHC21 ZDHHC22 ZNF780A ZNF780B ZNF804B
